# cyclic purine nucleotide metabolic process (GO:0052652)

Organism: Caenorhabditis elegans
Source: WormEnrichr library GO Biological Process AutoRIF
Set type: genes linked to the term through PubMed papers that mention both

Genes (72):
F46C5.9 daf-2 crh-1 mod-1 gcy-8 gpa-3 gcy-12 odr-1 che-6 unc-31 odr-3 daf-8 pde-2 gcy-23 rga-5 lin-14 gcy-34 unc-3 daf-37 rgs-2 rhgf-1 gcy-27 sacy-1 gcy-9 kin-1
hsf-1 ser-7 daf-9 tax-4 kin-2 gcy-35 flp-19 twk-1 hsp-70 daf-12 lid-1 ain-1 cmk-1 gcy-33 daf-38 fic-1 hosl-1 hif-1 atgl-1 spr-1 daf-7 pde-1 ins-1 unc-55 daf-25
daf-16 tax-2 wsp-1 unc-2 glb-5 oig-1 gcy-18 kcc-3 rgs-3 cng-3 daf-11 egl-19 ncs-1 unc-30 gcy-14 ets-4 rho-1 svh-2 gcy-36 egl-4 daf-18 dbl-1
